GO term: regulation of peroxisome organization
Species: Canis lupus familiaris
Database: Gene Ontology annotations
Description: Any process that modulates the frequency, rate or extent of peroxisome organization.
Identifier: GO:1900063
Synonyms: regulation of peroxisome organisation
Parent terms: is a regulation of organelle organization
Regulates: regulates peroxisome organization
Aspect: biological process
Evidence codes: IEA electronic annotation

Genes annotated directly (2):
- MAVS (mitochondrial antiviral signaling protein): involved in, IEA
- PJVK (pejvakin): involved in, IEA
